Organism: Homo sapiens
Source: Enrichr library Rare Diseases GeneRIF ARCHS4 Predictions
Set type: genes associated with a disease
Resource: https://www.ncbi.nlm.nih.gov/gene/about-generif

Genes (200):
ACAA1, ACSL1, ACSM5, ADAM8, ADORA2A, AFM, AGXT, ALB, AMBP, ANG, ANGPTL3, AP5B1, APOA5, APOBR, APOC4-APOC2, APOH, AQP9, ARAP1, ARG1, ARRB2, ASGR2, BCL3, C1RL, C2, C3,
C4A, C4BPA, C5, C5AR1, C6, C8A, C8B, C9, CD302, CD4, CD68, CEBPB, CFB, CFHR2, CFHR5, CHMP4B, CHST15, CPB2, CTDSP1, CTSH, CTSS, CTSZ, CYBA, CYP2C8, CYP2C9,
CYP2E1, CYP4F3, CYTH1, CYTH4, EFHD2, EHD1, ELF4, ELL, EMILIN2, F11, F2, F9, FCGRT, FGA, FGB, FGG, FGL1, FGR, FMNL1, FTCD, FURIN, GAA, GBP2, GMIP, GNAI2,
GPSM3, GRAMD1A, GRINA, GRN, H6PD, HCK, HCLS1, HELZ2, HGD, HLA-A, HLA-B, HLA-E, HP, HPR, HPX, HSD17B6, ICAM1, IFNGR2, IL10RA, IL13RA1, IL6R, ISY1-RAB43, ITGAX, ITIH1, ITIH3,
ITIH4, LAMP1, LAPTM5, LGALS9, LILRB2, LILRB3, LITAF, LRG1, LRP10, LYN, MAN2B1, MAPKAPK2, MAT1A, MGAT1, MPEG1, MST1, MYD88, MYO9B, NADK, NCF1, NCF2, NFKB2, NINJ1, NOD2, NUCB1,
OGFR, ORM1, ORM2, OSCAR, PAH, PARP10, PFKFB3, PIK3AP1, PIK3R5, PILRA, PIM3, PLEKHO2, PLG, PPP1R18, PRKCD, PROC, PRODH2, PSAP, PTAFR, RAB5C, RAPGEF1, RELB, RHOG, RIN3, RNF19B,
RP5-966M1.6, RXRA, SBNO2, SECTM1, SERPINA1, SERPINC1, SERPINF2, SIGLEC9, SIRPA, SLC15A3, SLC22A1, SLC25A47, SLC2A2, SLC43A2, SLC66A2, SMAP2, SPI1, SQOR, SRC, STAT6, STK40, STX11, STXBP2, SUN2, TAP1,
TCIRG1, TDO2, TGOLN2, THEMIS2, TICAM1, TLR2, TLR8, TMBIM1, TMEM127, TNFAIP2, TNFRSF14, TNFRSF1B, TNIP1, TOM1, TPP1, TRAF1, TRIM25, TYK2, TYMP, UGT1A4, UNC93B1, VASP, VTN, WAS, ZC3H12A

Gene set: Amyloidosis AA
